Phenotype: glutathione disulfide oxidoreductase activity
Species: Danio rerio
Database: ZFIN single-gene phenotypes, by affected structure or process
Description: Catalysis of the reaction: 2 glutathione + electron acceptor = glutathione disulfide + electron donor.
Identifier: GO:0015038
Synonyms: glutathione disulphide oxidoreductase activity
Parent terms: is a disulfide oxidoreductase activity
Aspect: molecular function

Genes whose perturbation gives this phenotype (3):
- nfe2l1a (nfe2 like bZIP transcription factor 1a): (decreased occurrence) TL + MO1-nfe2l1a ZDB-PUB-170607-5
- nfe2l2a (nfe2 like bZIP transcription factor 2a): (increased occurrence) TL + MO1-nfe2l2a ZDB-PUB-170607-5
- nfe2l2b (nfe2 like bZIP transcription factor 2b): (increased occurrence) TL + MO1-nfe2l2b ZDB-PUB-170607-5; (decreased occurrence) TL + MO1-nfe2l2b ZDB-PUB-170607-5
